# negative regulation of lyase activity (GO:0051350)

Organism: Homo sapiens
Source: miEAA, GO Annotations indirect mature

microRNAs (4):
- hsa-miR-122-5p
- hsa-miR-181a-5p
- hsa-miR-197-3p
- hsa-miR-877-5p
